protein-containing complex assembly
Xenopus laevis, Gene Ontology annotations

The aggregation, arrangement and bonding together of a set of macromolecules to form a protein-containing complex.

Identifier: GO:0065003
Synonyms: cellular protein complex assembly
Parent terms: is a cellular component assembly; is a protein-containing complex organization
Child terms with annotated genes: tubulin complex assembly (7); signal complex assembly (4); NADH dehydrogenase complex assembly (9); SCF complex assembly (1); COP9 signalosome assembly (4); cytochrome complex assembly (14); protein-RNA complex assembly (76); mitochondrial respiratory chain complex assembly (21); integrin activation (2); proteasome assembly (12); pore complex assembly (6); COPII vesicle coat assembly (6); clathrin coat assembly (9); chaperone-mediated protein complex assembly (5); protein polymerization (34); protein complex oligomerization (109); kinetochore assembly (8); protein-DNA complex assembly (33); proton-transporting two-sector ATPase complex assembly (4); axonemal dynein complex assembly (16); DNA repair complex assembly (1); non-canonical inflammasome complex assembly (1); eukaryotic translation initiation factor 2 complex assembly (1); TORC1 complex assembly (1); RNA polymerase II core complex assembly (1)
Aspect: biological process
Further genes annotated only to more specific terms: 362
Evidence codes: IEA electronic annotation; ISS sequence or structural similarity

Genes annotated directly (6):
- atpaf1.S (ATP synthase mitochondrial F1 complex assembly factor 1 S homeolog): acts upstream of or within, IEA
- pard6b.S (par-6 family cell polarity regulator beta S homeolog): acts upstream of or within, ISS
- drc2.S (dynein regulatory complex subunit 2 S homeolog): acts upstream of or within, IEA
- dnajb14.S (DnaJ heat shock protein family (Hsp40) member B14 S homeolog): acts upstream of or within, ISS
- apc.L (adenomatous polyposis coli L homeolog): acts upstream of or within, ISS
- drc1.L (dynein regulatory complex subunit 1 L homeolog): acts upstream of or within, IEA
